# COPB2

Organism: Homo sapiens
Source: miEAA, miRTarBase mature

microRNAs (20):
- hsa-miR-8070
- hsa-miR-510-3p
- hsa-miR-300
- hsa-miR-4666a-3p
- hsa-miR-520d-5p
- hsa-miR-98-3p
- hsa-miR-101-5p
- hsa-miR-524-5p
- hsa-let-7f-2-3p
- hsa-let-7b-3p
- hsa-miR-1185-2-3p
- hsa-miR-381-3p
- hsa-miR-4789-5p
- hsa-miR-1185-1-3p
- hsa-miR-877-3p
- hsa-let-7a-3p
- hsa-miR-376a-5p
- hsa-miR-549a-3p
- hsa-let-7f-1-3p
- hsa-miR-8066
